Organism: Gallus gallus
Source: Gene Ontology annotations
Aspect: molecular function
Evidence codes: IBA biological aspect of ancestor; IDA direct assay; IEA electronic annotation

Genes annotated directly (2):
- A0A8V0XG24: enables, IBA
- SORD (sorbitol dehydrogenase): enables, IDA PMID:15649778

Genes annotated directly: enables, IEA (28):
- A0A8V0Y4H3
- AOX1 (aldehyde oxidase 1)
- AOX2 (aldehyde oxidase 2)
- CTBP1 (C-terminal binding protein 1)
- CTBP2 (C-terminal binding protein 2)
- CTBPL (C-terminal binding protein like)
- GAPDH (glyceraldehyde-3-phosphate dehydrogenase)
- GLYR1 (glyoxylate reductase 1 homolog)
- GPD1 (glycerol-3-phosphate dehydrogenase 1)
- GPD1L (glycerol-3-phosphate dehydrogenase 1 like)
- GPD1L2 (glycerol-3-phosphate dehydrogenase 1)
- GRHPR (glyoxylate and hydroxypyruvate reductase)
- HIBADH (3-hydroxyisobutyrate dehydrogenase)
- IDH1 (isocitrate dehydrogenase (NADP(+)) 1, cytosolic)
- IDH2 (isocitrate dehydrogenase (NADP(+)) 2, mitochondrial)
- IDH3A (isocitrate dehydrogenase 3 (NAD(+)) alpha)
- IDH3B (isocitrate dehydrogenase 3 (NAD(+)) beta)
- LOC107051217 (glyceraldehyde-3-phosphate dehydrogenase-like)
- LOC121108229 (NAD-dependent malic enzyme, mitochondrial-like)
- LOC121113114 (probable 2-ketogluconate reductase)
- LOC420807 (uncharacterized LOC420807)
- LOC420808 (probable 2-ketogluconate reductase-like)
- ME1 (malic enzyme 1)
- ME3 (malic enzyme 3)
- NDUFS2 (NADH:ubiquinone oxidoreductase core subunit S2)
- PARP1 (poly(ADP-ribose) polymerase 1)
- PHGDH (phosphoglycerate dehydrogenase)
- UGDH (UDP-glucose 6-dehydrogenase)

Further genes annotated to more specific terms (17):
AIFM1, ALDH1A1, ALDH1A3, CRYL1, EHHADH, HADH, HADHA, PCYT2, QDPR, RNLS, SIRT1, SIRT2, SIRT3, SIRT4, SIRT5, SIRT6, UXS1

GO term: NAD binding
Binding to nicotinamide adenine dinucleotide, a coenzyme involved in many redox and biosynthetic reactions; binding may be to either the oxidized form, NAD+, or the reduced form, NADH.
Identifier: GO:0051287
Synonyms: nicotinamide adenine dinucleotide binding
Parent terms: is a adenyl nucleotide binding
Child terms with annotated genes: NAD+ binding (14); NADH binding (3)
